Relations of Homo sapiens SNORA10 in curated interaction databases, through Pathway Commons

SNORA10 interacts with NHP2 (BioGRID) [PMID 33852194]; RNU1-1 (IntAct) [PMID 27184079]; SIRT7 (BioGRID) [PMID 26867678].